# Variola virus hypothetical protein (gene: C7L)

Organism: Homo sapiens
Source: Enrichr library Virus-Host PPI P-HIPSTer 2020
Set type: human proteins that interact, or are predicted to interact, with a virus or viral protein
Resource: http://phipster.org/

Genes (100):
AHCY ARHGEF4 ARRB2 B2M BAG3 CD8A CDK2 CSNK2A1 DIAPH1 DTX3 EGFR ELAVL1 ENC1 EP300 EVL EZR FASLG FN1 GAN GRB2 GSK3B HLA-DMA HSPA5 ITGA4 IVNS1ABP
KBTBD12 KBTBD13 KBTBD2 KBTBD3 KBTBD6 KBTBD8 KEAP1 KLHDC1 KLHDC10 KLHDC3 KLHDC8A KLHDC8B KLHL1 KLHL10 KLHL12 KLHL13 KLHL14 KLHL15 KLHL17 KLHL18 KLHL2 KLHL20 KLHL21 KLHL22 KLHL24
KLHL25 KLHL26 KLHL27 KLHL29 KLHL3 KLHL31 KLHL32 KLHL33 KLHL35 KLHL36 KLHL38 KLHL4 KLHL40 KLHL41 KLHL42 KLHL5 KLHL6 KLHL7 KLHL8 KLHL9 LZTR1 MEGF8 MKLN1 MSN PFAS
PRKAA1 RABEPK RAD23B RBBP4 SFN SRC SRPK2 STAT1 STAT3 SUMO1 SUMO2 TARS1 TRIM28 TUBA1A UBC UBD VARS1 VCAM1 WASF1 YWHAB YWHAE YWHAG YWHAH YWHAQ YWHAZ
